Organism: Mus musculus
Source: TFLink, small- and large-scale evidence

Targets (2244):
Katnal1, Ubp1, Polr2e, Cep164, Gpr35, Mbtd1, Dtx3l, Rpia, Gm43552, Ifi35, Tank, Tbce, Rad50, Rsl1, Utp18, Gas7, Il6, 2310022A10Rik, Kxd1, Lemd2, Dctn5, Lin9, Gpbp1l1, Ensa, Eif4e,
Ccdc9, Micos13, Rpl7a, Wdr43, Il18rap, Zfp455, Zbtb20, Ranbp1, Bbip1, Trip12, Igsf6, Gabpb2, Hexim1, Ube2m, Dennd4b, Ifitm6, Calr3, Myo1f, Rps16, Bms1, Zc3h10, Nup133, Tox4, Sf3b2, Rfx3,
Stra6l, Ccdc86, Pde6d, Pex10, Nab2, Oip5, Txndc16, Slc68a1, Ankrd37, Wfdc17, Lrpap1, Timm10b, Ggn, Ece2, Anp32e, Ogfr, St6galnac6, Tmed7, Asxl1, Tex14, Csf2rb, Nkiras1, Cep57, Mbd4, Rpl15,
Sys1, Tardbp, Hspbap1, Ywhah, Zfp655, Cfdp1, Nucb1, Clic1, Prmt5, Tyrobp, Klhdc10, Mettl6, Dclre1c, Ypel5, Zfp335, Hook2, Wdfy3, Bola1, Tor4a, Ube2b, Rps2, Tmem127, Tmem94, Mrpl32, Wbp11,
Asxl2, Cdc26, Atxn2l, Itpkc, Tdg, H1f8, Srsf1, B9d2, Cdca2, Hk2, Sfi1, Trim34a, Yif1b, Seh1l, Ralgds, Chaf1b, Clpp, Tmcc3, Hps1, Gm10384, Dcun1d3, Mpv17, Babam1, Ywhag, Inip,
Fadd, Dcp2, Cwf19l2, Rps20, Ssmem1, Nos2, Hist1h2ap, Slc11a1, Trappc2b, Tnrc6c, Stk38l, Zbtb22, Il3ra, Inka1, Rnf5, Gm11146, Gpr155, Sptbn4, Sap30, Wbp1, Xrcc6, Pim3, Tulp4, Cd300ld3, Snapc5,
Srpra, Rnf6, Xpnpep3, Nme1, Pak4, Otub1, Baz2a, Zcchc8, Cop1, Neu1, Bhlhe40, Rbks, Pop5, Gm5444, Scrib, Mogat1, Mtmr12, Nfya, Rhoq, Nt5c, P4ha1, Ushbp1, Phb2, Coq7, Zfp513,
Tfb2m, Thop1, Enthd1, Arap1, Prr14, Chrac1, Cherp, Mlf2, Hcar2, Pea15a, Snx27, Dad1, Ranbp10, Glod4, Hint3, Srsf5, Gpbp1, Kifc1, Rab5a, Med18, Lin52, Psph, Usp5, Myadm, Pigt,
Ca13, Dnajc30, Cox7a1, Gusb, Ptpn6, Slx4ip, Otud5, Vps33b, Mzf1, Atpsckmt, Proser3, Eaf1, Gpr137, Alg3, Alg12, Snx3, Grap, Mettl28, H2ac7, Sh2d3c, Psma6, Tbc1d17, Nek9, Slc15a3, Pigv,
Prkcd, Krcc1, Dnajc5, Asb6, Sertad3, Bckdha, Ulbp1, Chtop, Arf6, Oasl1, Ppp1r14b, Aurka, Ifi204, Ift46, Trim47, Acox3, Abcf2, Tmco4, Srd5a1, Ciz1, Bclaf1, Copg1, Tial1, Ganc, Tasor2,
Lair1, Hes6, Hspa8, Ilrun, Mdn1, Med22, Nuf2, Dhx33, Gsk3a, Sipa1l3, Taf1, Malsu1, Elmo2, Kbtbd7, Hivep1, Tcof1, Slc9a8, Kptn, Mad2l1bp, Map3k8, Xdh, 4933406P04Rik, Psenen, Pprc1, Cnbd2,
Lzic, Jun, Tbpl1, Mrtfa, Ndc80, Bad, Wdr89, Nfatc2ip, Ctdp1, Ciao1, Hnrnpk, Fbxl12, Nlrp3, Per1, Mtch2, Xab2, Sh3bp2, Calcoco1, Pard3, Ptgs2, Coa7, Hilpda, Traf7, Dguok, Tysnd1,
Ube2h, Nfkbid, Slc35b1, Isg20l2, Sumo1, Cdk17, Ppm1h, Pinlyp, Plk3, Snap23, Txndc9, Cdca5, Plod3, Tom1l2, Abcf1, Ndufb6, Mrpl24, Hnrnpr, Plekhf2, Atp6v1a, Larp7, Arf1, Kti12, Nme2, Orc1,
Tln1, Lilrb4b, Ric8b, Golga2, Ms4a7, Mynn, Tedc2, Prdm10, Gbp7, Rab5if, Ftl1, Vps26a, Ten1, Htra2, Rps12, Fkbp15, Itpr1, Acad12, P2ry6, Ppp4r3a, Cwc22, Zfp84, Arhgap1, Arhgap45, Emg1,
Ube2v1, Polg, Irak2, Creb3, Rbis, Tmem209, Xrcc3, Ndufv3, Zfp764l1, Mrpl28, Keap1, Gm16253, Rpl18, Ammecr1l, Srsf4, Hexim2, Calm2, Folr2, Cdc123, Tnfaip3, Cnot4, Brms1, Kctd19, Camta2, Megf8,
Mon1b, Timm13, Mex3d, Unc119, Plk4, Septin9, Smim11, Amz2, Fam234a, Rhbdd2, Gbp4, Tut7, Cep85, Irf1, P2ry14, Klhl20, Thap2, Zbtb7b, Slc39a13, Slain2, Psmd1, Retsat, Ciao2a, Hinfp, Slfn5,
Gins3, Camkk2, Stx11, Hrh1, Nr6a1, Selenok, Sh3bp4, Cox14, Wdr59, Slc35e2, Peds1, Rpl23, Pias4, Exosc4, Rpl13a, Abcd4, Casp1, Golph3l, Capzb, Ccnl2, H13, Itpkb, Crnkl1, Spaca6, Ahsa1,
Kmt5b, Ppp1r10, Phkg2, Rin2, Ccdc174, Atf6, Zbtb26, Cd53, Map1lc3b, Nkapd1, Lfng, Cramp1, Ptrh2, Lpcat1, Nfam1, Ubr4, Usp19, Defb30, Camta1, Ing5, Aars1, BC025920, Dek, Dnajb11, H4c1,
Atp6v0d1, Tma16, Hnrnph2, Wwox, Mib1, Entpd1, Sestd1, Tmem258, Parp9, Ddx49, Gatad2a, Pno1, Armc1, Lta4h, Ogfod2, E2f8, 6030452D12Rik, Slc25a39, Ctsl, Srrm2, Mpc2, Arl6ip6, Gnb2, Mpdu1, Cd69,
Cabp1, Denr, Ppp1r13l, Sdf2, Polr3k, Wdcp, Cfap54, Sec24a, Psma4, Men1, Gtf2f1, Tmem161a, Irf9, Wasf2, Oser1, Pop7, Prpf38a, Zswim4, Tal1, Sde2, H2-Ob, Cd164, Smarcd2, Rgs1, Sugt1,
Eif3b, Mtus1, Wdr54, Emc8, Ska2, Kctd13, Zfp277, Pip5kl1, Wdr12, Gm14548, Blm, Gle1, Rchy1, Calm1, Supt7l, Thumpd3, C1qa, Phf11, Fuca2, Smim14, H2ac23, Mrm3, Crygn, Mcat, Gpn3,
Cic, Glcci1, Dhps, Madd, Stx16, Tlcd2, Raly, Abhd12, Sypl1, Pwwp3a, Nkain4, Pacrg, Polr3b, Cnst, Timm22, Nup153, Pigo, Rnasel, Pced1a, Tra2a, Trp53, Nfe2l1, 3110070M22Rik, Mnd1, Hivep3,
Hnrnpa2b1, Ikzf5, Agpat4, Med1, Slc25a36, Nrm, Rnf149, Spag9, Supv3l1, Slc75a1, Blmh, Riok3, Ly96, Sel1l, Ctnna3, Prcc, Shmt2, Il10rb, Prkcb, Kpna2, Zfp623, Cycs, Dhx38, Phf12, Fhip2a,
Sec22a, Cks1b, Noa1, Nkiras2, Tyw1, Elmo1, Nudt5, Qtrt2, Mterf3, Dipk2a, Eef1akmt4, Flywch1, Creb3l2, Vav3, Mmp9, Mlh1, Bcl3, Phf21a, Hbp1, Psmb2, C3ar1, Trpv2, Batf2, Pold3, Med14,
Gripap1, Spink10, Hspa1b, Dpp9, Brd10, Mkks, Tbl3, Odad1, Rsph9, Ticam1, Ppih, Odf2, Clec2d, Rgs9, 1110004F10Rik, Slc12a9, Hdlbp, Acadm, Clhc1, Oas3, Esyt2, Plgrkt, Stim1, Gm6034, Leng8,
Prss46, Aco2, Rnf135, Atat1, Egf, Slc7a1, Aste1, Smpdl3b, Lgals9, Gm20431, Malt1, Pcid2, Ugp2, Tmem205, B230307C23Rik, Ppm1m, Atp5f1d, Spred3, Nutf2, Atp13a1, Capza2, Nup58, Ube2j2, Manba, Ier5,
Zbp1, Rpain, Tmem267, Trappc3, Ubfd1, Rps6kb1, Clcn2, Tmem192, Phf23, Cbll1, Adnp, Relt, Pi4k2a, Wsb1, Lrrc40, Elmod3, Gmeb2, Ubald2, Ndc1, Pet100, Alkbh7, Sod1, Tssc4, Snx1, Slc25a45,
Ift140, Furin, Tmem63b, Ip6k1, Trim56, Large1, Bloc1s1, Tle4, Glb1l, H2ac22, Cand1, Hip1, Mob3c, Pkn3, Fbxo46, Zswim6, Abhd4, Scand1, Psme2, Slc49a4, Zbtb3, Tubb2a, Ms4a4c, Mfsd11, Kpnb1,
Rps11, Ppt2, Arf4, Ppp1r15b, Izumo4, Myo7a, Lilrb4a, Nlrp1b, C1qb, Pcnx3, Usp31, Ccr3, Dusp1, Napepld, Pgap2, Dcaf6, Rpl12, Tpr, Foxred1, Bicd2, Dpm2, Fam161b, Gpx1, Aspscr1, Eif4g1,
Zfp457, Mlxip, Aamp, Zfp106, Atg16l2, Tmem43, Tmod3, Sh2b3, Zfp963, Znhit3, Gosr2, Cd300a, Xkr8, Wrap53, Airim, Alg14, Akt1s1, Tob1, Nip7, Arih2, Rcbtb2, Zfp672, Pkd1, Jak2, Wdr4,
Gm49342, Pisd, Zbtb6, Gabarap, Tctn3, Idh1, Kyat1, Izumo1, Sbds, Mrpl52, Mrpl30, Gatad2b, Cdk5rap3, Adam3, Flot1, Ppp2r5a, Rps21, Ice2, Gtf3c1, R3hdm1, Rptor, Ttc14, Zfp263, Zfp747, Ncbp2,
Txlna, Ipo7, Purb, Fbxo47, Smad3, Ddx54, Nsun6, Gtpbp1, Tfpt, Phrf1, Ap3d1, Pik3r3, Naif1, Aimp1, Dctn1, Sec14l1, Timm21, Diaph2, Ggnbp2, Rap2a, Eif5, Trmu, Mrc1, Edem3, Rbm17,
Rad51ap1, Mrps28, Dstn, Etfdh, Creld2, Nfkbia, Rrm1, Gpr132, Aebp2, Oxsm, Hmgcr, Eif2b4, Erp44, Rbbp6, Psme3, Esyt1, H2-Q7, Oxa1l, Snapc1, Lrrc41, Sgf29, Pold2, Egr1, Tnfaip8, Ucp2,
Slfn2, Arhgap30, Nubp2, Fen1, Evl, Atp7b, Mtmr4, Nucleolin, Nsun2, Atp2c1, Rpgrip1l, Nktr, Zbed6, Fbxw11, Ifitm3, Serf2, Rab21, Susd3, Mea1, Rnf114, Plekhj1, Got1, Vps35l, Rabgap1l, Hmgb1,
Gdf9, Gnai2, Rpl24, Sdhaf2, H2-Eb2, Tnfrsf26, Ifngr2, Ccsap, Mfap1a, Dlgap5, Dynlrb2, Arhgef2, Smg8, Mrpl20, Thrap3, Ier3ip1, Arf2, Zfc3h1, Tor3a, Polr2k, Syk, Tubd1, Mitf, Ppig, Mvk,
Nae1, Snrpa, Pik3r5, Tnfsf13b, Calr, Uqcc4, Cutc, Zfp719, Itgb5, Ahcyl1, Ifi207, Cxcl10, H2-T22, Rnf44, Pfdn5, Ccdc61, Miip, Aasdh, Aak1, Nfkbil1, Mocs3, Zfp143, Niban2, Smpd3, Fzr1,
Swi5, Hspb6, Zc3h11a, Lrrk1, Wdtc1, Ubxn11, Prep, Tsnaxip1, Rbm4b, Ccdc116, Kctd9, Eif2b2, Bud31, Selenop, Pold4, Zc3hav1, Map3k10, Hnrnpf, Ift70a1, Gm27021, Slc35e3, Tmem203, Nt5m, Naa50, Sh3bp5l,
Zfp384, Gart, Gspt1, Zdhhc12, Cxcl11, Dnhd1, Crat, Slc25a44, Atg3, Nfic, Arl5b, Zfp708, Fam216a, Sft2d1, Mecp2, Zzz3, Spata31e2, Hsbp1, Scarb1, Son, Relch, Lman2, Sh3bgrl2, Susd6, Cxcl16,
Slc33a1, Mrps18b, Zfp688, Ogt, Ubn2, Trappc9, Nvl, Rrp9, Gtf2h1, Maea, Wdr18, Derl2, Hspa13, Arl5c, Dcaf8, Ercc2, Mfap1b, Polr1g, Basp1, Hcst, Zfat, Invs, Akt2, Tmbim6, Chchd5,
Desi2, Psma2, Aif1, Eif3l, Tpp2, Thtpa, Coa5, Trmt2a, Golga7, Ccdc159, Wdfy4, Trpm7, Pygo2, Nr1h2, Dennd1b, Ell, Xpot, Mak16, Mx2, Polr2g, Gm10720, Nsun4, Bicdl1, Spp1, Ttc17,
Dusp5, Dse, Nono, Snf8, Pnp2, Fndc3b, Clock, Nfkbiz, Mettl25b, Gipc1, Birc5, Dnajc12, Apbb3, Plekha4, Tmt1a, Copa, Zfp516, Nmnat1, Adgre1, Epm2aip1, Sh3tc1, Fcrl1, Nap1l4, Cyb5d1, St13,
H2bc18, Ckap2l, Prkag2, Ngrn, Desi1, Cap1, Trim26, Surf1, Icam1, Clspn, Pdcd10, Clp1, Klhl21, Ubap2, Rsbn1l, Esrra, Atxn7l3, Nprl2, Aim2, Nfatc3, H2ac8, Hs2st1, Tsc22d4, Cd300c, Ercc6l2,
Slc37a2, Rps27a, Daxx, Zranb3, Ift52, Gadd45a, Ccrl2, Lrrc8a, Cwc27, Atxn2, Mtnd6, Ino80d, Tesk1, Rnf4, Zdhhc13, Selenos, Upf1, Zfp58, Eif4a2, Dhx58, Tut1, Smndc1, Vapa, Lrch4, H2-T10,
Msh5, G6pc3, Zmym6, Fosb, Glmp, Sod2, Tnfsf10, Map4k4, Mndal, Birc3, Gramd1a, Slamf8, Unc50, Lrmda, Ncf4, Tsen54, Wdr55, Rita1, Kat8, Sfpq, Etv6, Mark2, Cert1, Abhd11, Manbal,
Caskin2, Abi1, Uqcrq, Anapc15, Vipas39, Scimp, Arrdc2, Ddx42, Atp5pb, Vps28, Nolc1, Xrcc4, Nup205, Cyb561a3, Acbd5, Irf5, Mitd1, Dmxl2, Haus8, Tcirg1, Aaas, Slmap, Rnasek, Katnb1, Epn1,
Atad2b, Abca1, Agtpbp1, Ubl5, Sema6b, Ndufs2, Acad11, Vcf1, Trappc14, Cacybp, Vasp, Aptx, Zgrf1, Srf, Cfap61, Smarcc1, Snrnp70, Impdh2, Ahcyl2, Ccnl1, Bag6, Opa3, Irak1bp1, Sphk2, Mgat2,
Gla, Tnip3, Rpl23a, Septin2, Neurl4, Phf13, Zmynd15, Dohh, Surf2, Rnf10, Zfpl1, Unc93b1, Fam168a, Slfn9, Sf1, Kdm5c, Atp11c, Vcan, Slc39a7, Il23a, Anp32a, Snx32, Kdm7a, H2bc4, Gm5113,
Ufsp2, Rpl3, BC024978, Vamp1, Rgs14, Zfp1006, Nfil3, Trp53rkb, Polr2a, Raf1, Gadd45b, Dhx29, Ampd3, Cops7b, Timm44, Klhl24, Stk25, Cnnm2, Ppan, Rad51c, Tm9sf4, Ikbke, Polk, Usp2, Rab28,
Lrrc8c, Tufm, Spdye4b, Tfcp2, Bin1, Mbd3, Nudt18, Fau, Taco1, Fam76b, Zfp146, Zfand5, Pdlim2, Gapdh, Caml, Ddx56, Nucb2, Tle3, Gtf2a1, Nufip1, Ppm1a, Pnkd, Rilp, Tmed1, Braf,
Lsm4, Traf3, Ppfia1, Rfx5, Coxfa4, Dph3, Amdhd1, Skil, Katna1, Aasdhppt, Nusap1, Tpt1, Klf13, Utp6, Gba1, Naa35, Gm19684, Pex12, Tmem160, Pak1ip1, Fhad1, Il6st, Stk40, Taf1a, Ppp2r3d,
Slc35f5, Lmbr1l, Drc3, Adar, Trim41, Cmpk2, Zc3h12a, Ing3, Scp2, Aurkaip1, Zfp444, Commd6, Nelfa, Nrde2, Upp1, Swt1, Plec, G3bp1, Gtf3c5, Frmd4b, Htr2b, Ccdc124, Sra1, Nbeal2, Cd40,
9530068E07Rik, Tcf3, Dnmt1, Pafah2, Rasa4, Fv1, Rab13, Mxd1, Cse1l, Cdkn2aip, Dtymk, Klhl28, Chek2, Zfp429, Dennd6b, Ift20, Tacc3, Creb1, Pigm, Gtse1, Pigyl, Mdm4, Nkrf, Cradd, Acaa1a,
Stx12, Wdr62, Gm5431, Nfkbie, Togaram1, Hmgcl, Vamp3, Arfip2, Dcaf15, Riox1, Emp3, Khsrp, Cd33, Lars1, Plekha2, Cdca8, Pip4k2b, Rgl2, Grcc10, H2bc3, Clec4e, Kif9, Celsr3, Stub1, Casp8,
Sf3a2, Kdm4b, Pdp2, Rnf214, Rnf121, Mindy2, Cyb5r1, Hdc, Smim3, Ptbp1, Armc9, Hnrnpc, Acad9, Rnf38, Sae1, Nop58, Txnl4a, Ly6e, Cpt2, Zc3h7a, U2af1l4, Pxn, Zfp825, Tmbim1, Lsg1,
Rps19, Serpini1, Ppp2r3c, Retreg3, Cndp2, Ppp1r9b, Ccdc77, Dcaf12, Tor1aip2, Utp3, Zfp180, Pemt, Pard6a, Eif5b, Ptp4a1, Zc3h4, Dnajb4, Prkab2, Ankrd13c, Eapp, Rpl35a, Rcc2, Txn1, Mideas, Tbrg4,
Rab11a, Ptdss1, Retreg2, Fli1, Mob3a, Zfp62, Nudt13, Necap2, Rc3h2, Samhd1, Dap, Rras, Ccdc18, Polr2b, Sun2, Tmed5, Map4k2, Cdnf, Eif1, Pbx4, Gm10719, Erbin, Akirin1, Zfp473, Aggf1,
Bbs5, Strip1, Ankrd13a, Tent5a, Ccnk, Iqcg, H1f10, Rnaseh2b, Oga, Ankrd54, Cnot2, Cmklr1, Tfg, Eef1a1, Mrm1, Rapgef6, Agfg2, Smarcd3, Casc3, Igsf9, Tmed2, Ddx23, Ifitm2, Dnttip2, Pltp,
Med6, Cpsf7, Gm20390, Mtmr6, Rnf111, Mapk6, Rarg, Dhx30, Fig4, Katnip, Nek11, Csnk1g2, Man1b1, Mbd2, Ifit2, Cript, H2-K1, Ppp3r1, Cntrob, Sdhb, Ctsc, Vma22, Cct8, Rtf2, Mtnd2,
Naa12, Hsd3b7, Atf6b, Cks2, Setd3, Slc30a5, Txndc5, Zfp790, Actn4, Klhl18, Poglut2, Rmi1, Zswim3, Ank1, P4hb, Scml4, Slc38a10, Bcl9, Arhgap26, Eif4ebp1, Fcgr1, Nr1d2, Sertad1, Ahdc1, B2m,
Zfyve21, Fosl2, Ttc1, Rpl6, Lrsam1, Letm2, Uba5, Nagk, Dusp2, 2810408A11Rik, Hycc1, Jak1, Edem1, Sppl2a, Lrpprc, Nadk, Prkrip1, Brpf3, Mis12, Gna15, Snx17, Mcm3, Tec, Amdhd2, Clta,
Qtgal, Cog8, Zc3h3, Hps6, Ppox, Sh3gl1, Zfp1, Rhog, Thg1l, Tarm1, Arid3b, Isy1, Cul3, Brd8, Ttc7, Lrrc57, Eml4, Mtmr14, Nrdc, Naa38, Asb1, Bag3, Traf1, Nectin2, Atf3,
Cnksr3, Mcm7, Ttc32, Nod2, Tnfaip1, Lipa, Rrp12, Zfp652, Shc1, Nfia, Elp1, Rwdd4a, Zng1, Ccl12, Rnd1, Btrc, Gid8, Palb2, Pef1, Parp2, Ubxn1, Parp10, Arhgef19, Phf5a, Cetn4,
Xndc1, Gm11168, Arl8b, Fbxo38, Kri1, Mdh2, Lysmd3, Imp4, Mtco2, Dbt, Mt-Cyb, Spsb3, Cope, Ttc19, Pnp, Inpp5a, Trappc1, S100a6, Jarid2, Trip4, Emc7, Sh2b2, Senp7, Paqr7, Eny2,
Ncapd2, Soat2, Itga4, Tmem129, Rab32, Arl2, Patl1, Htra1, Aff1, Styk1, Exosc5, Mthfsd, Ruvbl2, Rpl38, Zer1, Gga1, Rps27, Txnl4b, Myl12a, Rps5, Btg2, Degs1, Smim12, Tmc6, Clec12a,
Erlin2, Stk11ip, Tbccd1, Taf8, Dot1l, Garin5a, Iqsec1, Fgf20, Lpcat2, Acyp1, Hnrnpl, Tapbp, Rpl36a, Rabgef1, Hemk1, Tmub2, Parp11, Elp5, Otud4, Gfus, Eif5a, Vpreb1a, Ide, Pirb, Ap2b1,
Cflar, Osgin1, Slc4a1ap, Ppp4r3b, Dpysl2, Proser1, Tedc1, Atp6v0a2, Rnf213, Ninj2, Gm5475, Spty2d1, Eml6, Ccdc38, Rab11b, Smc2, Polr2h, Ebi3, Pde4dip, Aprt, Atad3a, Rrs1, Yars2, Mief2, Ccdc191,
Abcf3, Smg7, Gbp5, Plek, Dars2, Zfp566, Cstad, Atp6v1g2, Pygb, Agrn, Prorp, Wdr36, Capn10, Rpl11, Ccl4, Exosc1, Fxr1, Pigl, Hspa1l, Cenpa, Trp53rka, Spns1, R3hcc1l, Rab2b, Mrpl34,
Tssk6, Ino80, Tmem219, Creb5, Matk, Mtnap1, Map3k14, Mtf1, Lrif1, Fbxl19, Xpo6, Gcc1, Timm9, Coq6, Lekr1, Nemp1, Dyrk2, Rapgef2, Dmpk, Ifi27, Cox20, Hspa1a, Dnah17, Rps26, Oaz1,
Foxp1, Eif4g2, Gm7008, Psmb3, Hspa14, Haus2, Pign, Grn, Gcdh, Ttc39d, Gm13274, Mxd4, Sgms1, Slc31a1, Wipf2, Evi2b, Alpl, Ap2s1, Akap8l, Inpp4a, Apobec3, Aup1, Neil1, Zdhhc16, Stx4a,
Nabp2, Dgkz, Ap5s1, Kbtbd3, Slc29a1, Nabp1, Carf, Tmem167, Hscb, Rpl19, Kif23, Chchd4, Tet3, Adcy7, Rpl10a, Gtf2h4, Pdap1, Tfe3, 4833439L19Rik, Fbl, Tinf2, Cyb561d2, Ncln, Eif3f, Sc5d,
Vdac2, Get4, Tnfaip2, Aldh16a1, Tmem41b, Vgll4, Dcaf10, Top2b, Coq5, Hdhd2, Pcm1, Usp36, Zfp446, Med29, Polr2i, Fpgs, Spmip7, Vcl, Nup88, Calm3, Mtrex, Orc4, Tbc1d13, Ercc3, Mdc1,
Pih1d1, Litaf, Anapc5, Ncoa7, Amn1, Dlgap4, Hspa5, Pcna, Znhit1, Psap, Gm16181, Gm10722, Gm28041, Ino80b, Pnisr, Tbc1d10b, Tha1, Zfp866, Nfkb2, Oasl2, Uhrf1, Qki, Dcps, Ccm2, Med13,
Ppp1cb, Sirt4, Lin54, Zfp821, Slc2a9, Ccdc186, Nhlrc3, Pip5k1a, Gpalpp1, Ddx39a, Rbm25, Slc25a22, Chmp5, Chd4, Ap1g2, Arih1, Fbxo33, Fam110a, Selenof, Dock4, Maml1, Tor1b, Prpf4, Ppp2r1a, Irgq,
Tgfbrap1, Tpcn2, Fam162a, Anxa1, Morn1, Gadd45g, Rbm6, Ppm1k, Rasgrp4, Drc8, Casp4, Rpl22, Uqcrh, Dctn2, Mrpl51, Tubgcp6, Zbtb21, Wdr77, Nhp2, Agpat1, Zfp456, Acot8, Ahi1, Rpl22l1, Zfp729a,
Gm10715, Acox1, Tomm20, Golga3, Abcb8, Gtpbp2, G3bp2, Trem3, Stard4, Hsd17b11, Ap4m1, Miga2, Dgat1, Ufl1, Commd4, Zfp800, Mrpl44, Shld1, Tmem33, Slc35a5, Pdxk, Gm42878, Uhrf2, Dynlt4, Yy1,
Vkorc1l1, Cfp, Lpp, Rad23b, Ints13, Git2, Tmed10, Ippk, Atr, Rpl21, Rbak, Eef2, Rplp1, Pknox1, Rbbp4, Wdfy1, Napa, Cd72, Polr1b, Smcr8, H2-Q6, Pcbp1, Col15a1, Ak9, Nupr1,
Ctdnep1, Nup54, Smg9, Pdcd7, Ptov1, Neurl3, Fem1a, Fbxo36, Ccdc107, Fbxo6, Arpin, Nasp, Add1, Clcn3, Unc45a, Entpd7, Orc6, Eral1, Slc25a35, Sec16a, Dnaja1, Rara, Prpf40a, Mospd3, Cd300lb,
Slc16a13, Zfp408, Mrpl1, Dido1, Top3b, Ddx41, Tnpo3, Sqstm1, Tax1bp1, Ncor2, Uba52, Hps5, Srsf7, Thap12, Pgam1, Slc30a3, Phip, Get3, Gatb, Tada1, Ywhaz, Vrk3, Tmem87a, Arc, Josd2,
Pecam1, Odad3, Kat6a, Gtpbp10, Prkag1, Dnajc7, Epo, Ppp1r15a, Ipo5, Gna13, Acd, Vars1, Dnaaf10, Slc4a2, Ccdc47, Elmod2, Sdad1, Vps13a, Dusp3, Strada, Paxbp1, Odr4, Coil, Pigf, Cpd,
Mbd5, Naa15, Rrp15, Ldha, Egr3, Ero1a, Cul4a, Bsdc1, Glyr1, Rbm39, Mllt11, Oxnad1, Zbtb7a, Txn2, Pi4kb, Styxl1, Hnrnpll, Smdt1, Tent5b, Zbtb8os, Lyrm1, Ech1, Map7d1, Ift70b, Prr11,
Rplp2, Hmbox1, Fubp1, Ubash3b, Rheb, Szrd1, Kmt5c, Ints9, Wdr5, Fto, Il1rn, Rer1, Pik3cg, Ttf2, Cct5, Tnf, Setd5, Ipo4, Ptafr, Snd1, H2ac4, Hypk, Gtf3c6, Syncrip, H3c2,
Gmfg, Slc25a19, Rab1a, Acadsb, Ankrd16, Sec23ip, Nat10, Zfp710, Cdk5, Rsad2, Rrp1, Zscan2, Mettl9, Npc1, Stk24, Fem1b, Cnih4, AB124611, Alg11, Ttll9, Nudt9, Vti1b, H2-Q4, Shoc2, Phf14,
Ppp1r12a, Dynlt1, Kcnh4, Cenpl, Kmt5a, Nsfl1c, Cuta, Akap10, Ifnar1, Zfp622, Tnfaip8l1, Rbck1, Naa25, AA474408, Pwwp2b, Rprd2, Ing4, Pgghg, Gphn, Fdxr, Blvra, Gng2, Bag1, Ncbp1, Gpr137c,
Cnppd1, Ndor1, Pih1d2, Ift122, Rxrb, Uspl1, Cyb561d1, 1810062G17Rik, Gm28557, Stat3, Ptges, Bivm, Slc35a4, H2ac18, Psmd4, Rpusd2, Ncf1, Cuedc2, Tbc1d31, Zfp933, Atp1a3, Serinc4, Trir, Clptm1l, Mbtps1,
Azin1, H2ac11, Poll, Ehd1, Cd2bp2, Wdr46, Ncoa2, Taf4b, Ndufv1, Kmt2b, Prkcsh, Ccdc150, Rubcn, Fez2, Isca1, Relb, Hsph1, Pfdn6, Srek1ip1, Hdgfl2, Snx29, Zc3h18, Yeats4, Lrp1, Klhdc3,
Lrrc28, Catsperg1, Dpm1, Nlk, Xpo7, Nr1d1, Ppdpf, Rac1, Cdk4, Xntrpc, Mapkapk5, Lsr, H2ac6, Dmwd, Xrcc1, Zbtb40, Swap70, Vim, Fas, Ubn1, Abcc5, Txndc11, Mob1b, Cd74, Atp6v1f,
Unk, Zfp689, Ntan1, Gpr107, Ppfia3, Ivd, Vmp1, Rmc1, Nceh1, Vps18, Card9, Mrpl14, R3hdm2, Parp3, Hmcn2, Rdh5, Iqgap3, Asl, Gys1, H2ac13, Bud23, Slc37a3, Usp8, Impact, Ssc4d,
Gmppb, Myo1b, Zfp617, Trappc11, Ap2m1, Milr1, Ovca2, Fnbp4, Gm26920, Rrp7a, Shmt1, Trmt1l, Isg20, Vegfa, Tbck, Kif20a, Paf1, Ptpa, Naa16, Psmd8, Flcn, Mgrn1, Ccdc134, Dhrs7b, Man1c1,
Orc2, Kat7, Crtc2, Mix23, Dux, Hspa9, Fam98b, Rabgap1, Baz1b, Aldh6a1, Prpf31, Cdkl4, Tmem167b, Mlkl, Crebl2, Slc35b2, Hsd17b14, Dapk3, Emc10, Ap5z1, 2310057M21Rik, Kif21b, Lrrfip2, Psme1, Ctsh,
Fmc1, Rps6kb2, Lmna, Ssbp3, Dynlt2b, Stk4, Ep400, Septin7, Trpm2, Csnk1g1, Calu, Fbh1, Cdadc1, Top3a, Poc5, Sgta, Gm10717, Ptpn22, Sin3a

Transcription factor: Sigmar1 (sigma non-opioid intracellular receptor 1)
